PIP5K1C-related neurodevelopmental disorder
Homo sapiens, GenCC gene-disease validity submissions

Identifier: MONDO:1010145

Genes (1):
- PIP5K1C (phosphatidylinositol-4-phosphate 5-kinase type 1 gamma): definitive (autosomal dominant, ClinGen) PMID:37451268
